# Embryonic Stem Cell Undefined Human

Organism: Homo sapiens
Source: Enrichr library CellMarker 2024
Set type: marker genes of a cell type
Resource: http://bio-bigdata.hrbmu.edu.cn/CellMarker/

Genes (48):
- TBX3 (T-box transcription factor 3)
- FUT4 (fucosyltransferase 4)
- LIF (LIF interleukin 6 family cytokine)
- NANOG (Nanog homeobox)
- CNOT3 (CCR4-NOT transcription complex subunit 3)
- TERT (telomerase reverse transcriptase)
- CD24 (CD24 molecule)
- PCGF6 (polycomb group ring finger 6)
- SMC2 (structural maintenance of chromosomes 2)
- KLF2 (KLF transcription factor 2)
- NACC1 (nucleus accumbens associated 1)
- ZFP42 (ZFP42 zinc finger protein)
- ZFX (zinc finger protein X-linked)
- GARS1 (glycyl-tRNA synthetase 1)
- TCL1A (TCL1 family AKT coactivator A)
- KLF4 (KLF transcription factor 4)
- CD9 (CD9 molecule)
- TRIM28 (tripartite motif containing 28)
- PECAM1 (platelet and endothelial cell adhesion molecule 1)
- MGAM (maltase-glucoamylase)
- CD59 (CD59 molecule (CD59 blood group))
- KLF5 (KLF transcription factor 5)
- PCID2 (PCI domain containing 2)
- KIT (KIT proto-oncogene, receptor tyrosine kinase)
- CDH1 (cadherin 1)
- MYC (MYC proto-oncogene, bHLH transcription factor)
- SALL4 (spalt like transcription factor 4)
- STAT3 (signal transducer and activator of transcription 3)
- THY1 (Thy-1 cell surface antigen)
- ESRRB (estrogen related receptor beta)
- ITGA6 (integrin subunit alpha 6)
- DNMT3B (DNA methyltransferase 3 beta)
- FOXD3 (forkhead box D3)
- SMC1A (structural maintenance of chromosomes 1A)
- NR0B1 (nuclear receptor subfamily 0 group B member 1)
- TCF3 (transcription factor 3)
- POU5F1 (POU class 5 homeobox 1)
- L1TD1 (LINE1 type transposase domain containing 1)
- TFCP2L1 (transcription factor CP2 like 1)
- FIP1L1 (factor interacting with PAPOLA and CPSF1)
- ZNF281 (zinc finger protein 281)
- SOX2 (SRY-box transcription factor 2)
- ITGB1 (integrin subunit beta 1)
- TET1 (tet methylcytosine dioxygenase 1)
- GDF3 (growth differentiation factor 3)
- NUCLEOLIN (nucleolin multifunctional protein)
- ENY2 (ENY2 transcription and export complex 2 subunit)
- PRDM14 (PR/SET domain 14)
